Transcription factor: ZNF619 (zinc finger protein 619)
Species: Homo sapiens
Database: ChEA3, GTEx co-expression library
Content: the 300 genes whose expression follows the factor's most closely across GTEx samples

Co-expressed genes (300):
SLC7A6OS, NME6, BCDIN3D, GNL3L, TIRAP, PRPF18, TNPO3, ZNF79, BLOC1S5, ZNF526, ALG11, SLC30A6, MTERF1, SMCR8, ZNF557, DPH5, VPS26C, GTF2H2C, ZBTB6, PGBD4, NUP37, ALG10, FASTKD3, ALG10B, DBR1,
CYB5R5, ABRAXAS2, FBXO48, ZNF805, ZNF155, UBL7-DT, YARS2, HGH1, ZCCHC4, VRK2, TMEM186, ZNF45, ZNF490, TEFM, WDR89, MAVS, ZNF225, MED20, CENPBD1P, ALKBH1, SPTY2D1, ZNF852, MED6, KBTBD4, ZNF84,
PUS10, WDCP, METTL18, CYREN, ZSCAN20, CRNKL1, RAMAC, PARS2, ZNF480, ZNF485, DDX6, TRMT61B, MED1, TMEM69, APOOL, ZNF383, SCYL3, MRM2, CDKAL1, GTF3C3, RIOK2, ZNF701, TYW2, NKAP, INTS12,
BRF2, MCPH1, UTP23, MRPL44, SAAL1, MSH3, METTL25, UTP14A, GALK2, NOA1, GATC, ZNF264, PUDP, ZNF81, SMG8, RPUSD2, EXO5, SERPINE3, SMG1P6, KLHL27, ZNF845, RBL1, ZNF669, ZSCAN21, ATF1,
FCF1, ZNF324B, ZNF322, DDX59, BCL2L12, POMK, NRDE2, OMA1, PGGT1B, CSTF1, PTCD2, ZNF765, NOL11, THTPA, ZNF234, UBE4A, CHAMP1, METTL2A, GTF2E1, RBBP5, THAP1, CPSF2, YME1L1, METTL15, FBXO22,
PIGBOS1, SLX4IP, NARS2, ZBTB3, AP3M1, RNASEH1, ZXDA, TTF1, PITPNA-AS1, IGF2R, ZBTB24, ANAPC1, NUBP1, KRR1, FSAF1, HPS6, MED18, TGS1, PRMT5, ABCB7, FASTKD2, TTI1, SCAF11, SMG1P5, RPAP3,
AP4E1, MGAT2, DARS2, ELOA-AS1, ALKBH8, ZNF674, PYROXD1, CCDC71, TMPPE, KCTD18, NOP14, ZNF623, MTDH, ENTPD1-AS1, ISY1, RECQL, TMLHE, MMADHC, CDC26, MRPL9, QNG1, ZNF564, LSM12, ZNF224, FPGT,
WASHC2C, TCEANC2, BLOC1S4, LNPEP, SIKE1, TTC9C, ZNF813, MFAP1, ZNF699, MRE11, MAIP1, ZNF180, FAM185A, NMNAT1, MARS2, PPP3CB-AS1, EIF3C, LACTB, NT5C3A, SMARCAL1, TTI2, POLR2B, FBXL4, CCDC32, MRPS31,
PRIMPOL, WASHC5, MTFMT, C5orf22, UGGT1, TRIM56, LINC00910, INTS5, COX15, KTN1-AS1, YTHDF3, NCOA3, CWC22, STAG1, BFAR, MTX3, ZSWIM1, ZNF530, ZCCHC9, TTC27, TFB2M, ZBTB11-AS1, FBXO38, NSMAF, CASP8AP2,
SHQ1, GET4, PATL1, RSL1D1, HUS1, MTIF2, NOP9, QRSL1, FAM120A, USP10, KTI12, CCDC134, ASB7, ZNF93, ABRAXAS1, MYNN, ZNF597, TIPRL, LIPT1, GTF2H2, HAUS2, ZNF70, DET1, POLH, CCNG1,
PUS3, BORA, SRBD1, AFG2B, LCMT2, EIF2S3, PRIM1, ZCCHC7, SPPL2A, KLHL28, ERCC8, PARG, RMI1, HDDC3, SRFBP1, AASDH, LLPH, USP39, RIC1, GTPBP10, PCBP1, INTS13, NIF3L1, MAP10, DDX28,
PHF5A, SMNDC1, ZNF236-DT, EXOC8, SLC35E2A, HAT1, ZKSCAN3, RAD50, SCO1, SLC35E3, BECN1, BRCC3, BACC1, UFSP1, NSMCE2, MEMO1, DSCC1, GEMIN7, TRIM34, FAM86C1P, KICS2, ALG12, RAB3GAP2, EIF2A, NIPA2
